Organism: Nakaseomyces glabratus CBS 138
Source: Candida Genome Database phenotype annotations

Genes whose perturbation gives this phenotype (3):
- CIN5: null, haploid, classical genetics, grows faster than WT on glycerol PMID:37358297
- NTH1: null, haploid, classical genetics, cannot grow on liquid or solid media with glucose, trehalose, or fructose as the carbon source PMID:39853120
- SGF73 (deubiquitination module subunit SGF73): null, haploid, classical genetics, exhibits defects in utilizing glycerol, ethanol, lactate, or oleic acid PMID:37844959

Phenotype: utilization of carbon source: abnormal
The ability to utilize the specified compound as a carbon source.
